# CUCUUUU

Organism: Mus musculus
Source: miEAA, miRBase Seed family mature

microRNAs (1):
mmu-miR-130a-5p
